# mitochondria fused

Organism: Schizosaccharomyces pombe
Source: PomBase single-locus phenotype annotations

A physical cellular phenotype observed in the vegetative growth phase of the life cycle in which mitochondria have fused into fewer and larger structures than normal, or failed to undergo fission.

Genes whose perturbation gives this phenotype (3):
- dnm1 (dynamin-related GTPase Dnm1): dnm1delta (deletion, microscopy) PMID:36633091; dnm1delta (deletion, microscopy) PMID:19373772; dnm1delta (deletion, microscopy) PMID:31562247; 1 more
- fzo1 (dynamin-like GTPase fzo1): fzo1delta (deletion, microscopy) PMID:33125111
- pom2 (DYRK family protein kinase Pom2): pom2delta (deletion, microscopy) PMID:22174761; pom2+ (wild_type, Overexpression, microscopy) PMID:22174761

Further genes annotated to more specific terms (1):
- atg44 (mitofissin Atg44)

Identifier: FYPO:0000056
Synonyms: fused mitochondria; mitochondria fused during vegetative growth
Parent terms: is a abnormal mitochondrial morphology
Child terms with annotated genes: constricted chained mitochondrion (2)
